# ZBTB14 (zinc finger and BTB domain containing 14) (part 1 of 3)

Organism: Homo sapiens
Source: TFLink, small- and large-scale evidence

Targets (8171):
A1BG, AAAS, AACS, AADAT, AAGAB, AAK1, AAMP, AANAT, AARD, AARSD1, AATF, ABCA2, ABCA3, ABCA5, ABCA7, ABCB10, ABCB4, ABCB6, ABCB8, ABCB9, ABCC11, ABCC4, ABCC5, ABCD1, ABCD3,
ABCE1, ABCF2, ABCF3, ABCG1, ABCG2, ABCG4, ABHD11, ABHD12, ABHD14A, ABHD14A-ACY1, ABHD14B, ABHD15, ABHD17A, ABHD17B, ABHD17C, ABHD18, ABHD3, ABHD5, ABHD8, ABI2, ABITRAM, ABL1, ABLIM2, ABLIM3, ABR,
ABRACL, ABRAXAS1, ABTB2, ABTB3, ACAA2, ACACA, ACAD8, ACADL, ACADS, ACADVL, ACAN, ACAP2, ACAP3, ACAT1, ACAT2, ACBD5, ACBD7, ACD, ACE, ACHE, ACKR2, ACLY, ACO1, ACO2, ACOT11,
ACOT13, ACOT7, ACOXL, ACP1, ACSF3, ACSL3, ACSL4, ACSL6, ACSS2, ACSS3, ACTA2, ACTB, ACTG1, ACTL6A, ACTMAP, ACTN1, ACTN2, ACTN3, ACTN4, ACTR10, ACTR1B, ACTR2, ACTR3B, ACTR3C, ACTR5,
ACVR1, ACVR1B, ACVR1C, ACVR2A, ACVR2B, ACY1, ACYP2, ADA, ADAM10, ADAM15, ADAM17, ADAM19, ADAM22, ADAM23, ADAM9, ADAMTS1, ADAMTS10, ADAMTS14, ADAMTS15, ADAMTS17, ADAMTS18, ADAMTS19, ADAMTS20, ADAMTS7, ADAMTS9,
ADAMTSL3, ADAMTSL4, ADAMTSL5, ADAP1, ADAR, ADARB1, ADAT2, ADAT3, ADCK1, ADCK2, ADCK5, ADCY1, ADCY3, ADCY5, ADCY6, ADCY7, ADCY9, ADCYAP1, ADCYAP1R1, ADD1, ADD2, ADGRA1, ADGRA2, ADGRA3, ADGRB2,
ADGRB3, ADGRE3, ADGRF3, ADGRG2, ADGRG6, ADGRL1, ADGRL3, ADHFE1, ADIPOR1, ADIPOR2, ADISSP, ADM, ADNP, ADNP2, ADO, ADORA1, ADORA2A, ADPGK, ADPRM, ADPRS, ADRA1A, ADRA1B, ADRA1D, ADRA2B, ADRA2C,
ADRB1, ADRM1, ADSS1, ADSS2, AEBP2, AFAP1L1, AFAP1L2, AFDN, AFF1, AFF3, AFF4, AFG1L, AFG2A, AFG3L2, AGAP1, AGAP2, AGAP3, AGBL4, AGBL5, AGFG2, AGK, AGL, AGO1, AGO2, AGO3,
AGO4, AGPAT2, AGPAT3, AGPAT5, AGPS, AGRN, AGTPBP1, AHCTF1, AHCY, AHCYL1, AHCYL2, AHDC1, AHI1, AHNAK, AHNAK2, AHRR, AHSA2P, AIF1L, AIFM1, AIG1, AJUBA, AK1, AK2, AK3, AK4,
AK5, AK6, AK7, AKAP1, AKAP10, AKAP11, AKAP12, AKAP13, AKAP17A, AKAP19, AKAP5, AKAP7, AKAP8, AKAP9, AKR1B1, AKR1D1, AKR7A2, AKT1, AKT2, AKT3, ALCAM, ALDH18A1, ALDH1A2, ALDH1A3, ALDH1L2,
ALDH2, ALDH3A1, ALDH4A1, ALDH5A1, ALDH7A1, ALDOA, ALG1, ALG11, ALG5, ALG6, ALG8, ALG9, ALKAL1, ALKAL2, ALKBH4, ALKBH5, ALKBH7, ALMS1, ALOX12B, ALOX5, ALS2, ALX4, ALYREF, AMACR, AMD1,
AMDHD1, AMDHD2, AMER3, AMFR, AMIGO1, AMIGO2, AMMECR1, AMN1, AMOTL1, AMOTL2, AMPD3, AMZ2, ANAPC1, ANAPC10, ANAPC11, ANAPC13, ANAPC16, ANAPC2, ANAPC4, ANAPC5, ANG, ANGEL1, ANGPTL6, ANK1, ANK3,
ANKDD1A, ANKEF1, ANKH, ANKHD1, ANKHD1-EIF4EBP3, ANKLE2, ANKMY1, ANKRD10, ANKRD11, ANKRD12, ANKRD13A, ANKRD13B, ANKRD13C, ANKRD13C-DT, ANKRD13D, ANKRD16, ANKRD17, ANKRD18A, ANKRD18B, ANKRD20A4P, ANKRD20A8P, ANKRD23, ANKRD24, ANKRD26, ANKRD27,
ANKRD28, ANKRD29, ANKRD31, ANKRD33B, ANKRD36, ANKRD37, ANKRD39, ANKRD40, ANKRD44, ANKRD46, ANKRD50, ANKRD52, ANKRD54, ANKRD6, ANKRD63, ANKRD9, ANKS1A, ANKS1B, ANKS3, ANKS6, ANKZF1, ANLN, ANO1, ANO10, ANO2,
ANO4, ANO6, ANO7, ANO8, ANP32A, ANP32B, ANP32E, ANTKMT, ANTXR1, ANTXR2, ANXA11, ANXA2, ANXA2R, ANXA3, ANXA4, ANXA5, ANXA6, AOPEP, AP1AR, AP1B1, AP1S2, AP1S3, AP2A2, AP2B1, AP2S1,
AP3B1, AP3B2, AP3D1, AP3M2, AP3S1, AP4B1, AP4E1, AP4M1, AP5B1, AP5M1, AP5S1, AP5Z1, APAF1, APBA1, APBA2, APBA3, APBB1, APBB2, APBB3, APC2, APCDD1, APEH, APEX1, APEX2, APH1B,
API5, APIP, APLP1, APLP2, APMAP, APOLD1, APOO, APP, APPL1, APPL2, APRT, APTX, AQP11, AQP4, ARAP2, ARAP3, ARB2A, AREG, ARF1, ARF4, ARF5, ARF6, ARFGAP1, ARFGAP3, ARFGEF2,
ARFGEF3, ARFIP2, ARFRP1, ARG2, ARGLU1, ARHGAP1, ARHGAP12, ARHGAP20, ARHGAP21, ARHGAP22, ARHGAP23, ARHGAP28, ARHGAP29, ARHGAP32, ARHGAP33, ARHGAP4, ARHGAP42, ARHGAP44, ARHGAP45, ARHGAP5, ARHGAP6, ARHGDIA, ARHGDIG, ARHGEF1, ARHGEF10,
ARHGEF11, ARHGEF12, ARHGEF16, ARHGEF17, ARHGEF19, ARHGEF26, ARHGEF28, ARHGEF3, ARHGEF37, ARHGEF39, ARHGEF4, ARHGEF40, ARHGEF6, ARHGEF7, ARID1A, ARID1B, ARID2, ARID3C, ARID4A, ARID4B, ARID5A, ARIH1, ARIH2OS, ARK2C, ARK2N,
ARL1, ARL16, ARL2, ARL2-SNX15, ARL2BP, ARL3, ARL4A, ARL4C, ARL5A, ARL6, ARL6IP4, ARL6IP6, ARL8A, ARMC10, ARMC5, ARMC6, ARMC7, ARMC9, ARMH3, ARNT2, ARPC1A, ARPC1B, ARPC2, ARPC4, ARPC4-TTLL3,
ARPC5, ARPC5L, ARPIN, ARPIN-AP3S2, ARPP19, ARRB1, ARRB2, ARRDC1, ARRDC2, ARRDC3, ARSA, ART5, ARV1, ARVCF, ASAH1, ASAP1, ASAP2, ASAP3, ASB3, ASB6, ASCC1, ASCC3, ASF1A, ASF1B, ASGR1,
ASH1L, ASH2L, ASIC1, ASIC2, ASL, ASMTL, ASNS, ASPH, ASPHD1, ASPHD2, ASPNAT, ASPSCR1, ASRGL1, ASS1, ASTN1, ASXL1, ASXL2, ASXL3, ATAD1, ATAD2, ATAD2B, ATAD3A, ATAD3B, ATAD5, ATAT1,
ATE1, ATF1, ATF3, ATF5, ATF7IP, ATG10, ATG12, ATG13, ATG16L2, ATG3, ATG4B, ATG5, ATG7, ATG9A, ATIC, ATL1, ATL2, ATL3, ATMIN, ATN1, ATOH1, ATOH8, ATOSA, ATOX1, ATP10A,
ATP11A, ATP12A, ATP13A1, ATP13A2, ATP13A3, ATP13A4, ATP1A1, ATP1A3, ATP1B1, ATP1B3, ATP23, ATP2A2, ATP2B1, ATP2B2, ATP2C1, ATP4A, ATP5F1D, ATP5F1E, ATP5ME, ATP5MF, ATP5MF-PTCD1, ATP5PD, ATP5PO, ATP6V0A1, ATP6V0A2,
ATP6V0B, ATP6V0C, ATP6V0D1, ATP6V0E2, ATP6V1A, ATP6V1B2, ATP6V1C2, ATP6V1D, ATP6V1E2, ATP7B, ATP8A1, ATP8A2, ATP8B2, ATP8B3, ATP9A, ATPAF1, ATPAF2, ATR, ATRAID, ATRIP, ATRN, ATRNL1, ATXN1, ATXN2, ATXN2L,
ATXN3, ATXN7, ATXN7L1, ATXN7L2, ATXN7L3, AUNIP, AUP1, AURKA, AURKAIP1, AUTS2, AVPI1, AVPR1B, AXIN1, AXIN2, AXL, AZI2, AZIN1, B3GALNT1, B3GALNT2, B3GALT4, B3GALT5, B3GALT6, B3GAT2, B3GAT3, B3GLCT,
B3GNT4, B3GNT5, B4GALNT1, B4GALNT3, B4GALNT4, B4GALT1, B4GALT2, B4GALT4, B4GALT5, B4GALT6, B4GALT7, B4GAT1, B9D1, BAALC, BABAM2, BACE1, BACH1, BAD, BAG1, BAG3, BAG5, BAG6, BAHCC1, BAIAP2, BAIAP2L1,
BANF1, BANP, BAP1, BAP18, BARD1, BARHL1, BARX2, BASP1, BATF3, BAX, BAZ1A, BAZ1B, BBC3, BBLN, BBOF1, BBS5, BBS9, BBX, BCAP29, BCAP31, BCAR1, BCAR3, BCAS4, BCAT1, BCAT2,
BCCIP, BCDIN3D, BCKDK, BCL10, BCL11A, BCL11B, BCL2, BCL2L1, BCL2L11, BCL2L12, BCL6B, BCL7A, BCL7B, BCL7C, BCL9, BCOR, BCR, BDNF, BECN1, BEGAIN, BEND3, BEND4, BEND5, BEND6, BEND7,
BET1L, BEX3, BFSP1, BHLHE40, BHLHE41, BICC1, BICD1, BICD2, BICDL1, BICRA, BICRAL, BID, BIK, BIN1, BIRC2, BIRC3, BIRC6, BIVM, BLMH, BLOC1S3, BLOC1S4, BLOC1S5, BLOC1S5-TXNDC5, BLTP2, BLTP3A,
BLVRA, BMAL1, BMI1, BMP1, BMP2K, BMP4, BMP6, BMP8B, BMPER, BMPR1A, BMPR2, BMS1, BNC1, BNC2, BNIP2, BNIP3, BNIP3L, BOC, BOLA1, BOP1, BORA, BORCS5, BPHL, BPNT1, BPNT2,
BPTF, BRAF, BRAT1, BRCA2, BRCC3, BRD1, BRD10, BRD2, BRD3, BRD3OS, BRD4, BRD7, BRD9, BRF1, BRI3, BRI3BP, BRIX1, BRK1, BRME1, BRMS1L, BRPF3, BRSK2, BRWD1, BSG, BSN,
BSPRY, BTAF1, BTBD1, BTBD2, BTBD3, BTBD6, BTBD7, BTBD9, BTF3L4, BTG1, BTG2, BTG3, BTNL9, BUD13, BUD23, C10orf67, C11orf24, C11orf68, C11orf71, C11orf96, C14orf119, C14orf39, C14orf93, C15orf40, C15orf61,
C16orf86, C16orf95, C17orf58, C17orf67, C18orf32, C18orf54, C19orf12, C19orf38, C19orf47, C19orf48P, C19orf73, C1GALT1, C1GALT1C1, C1GALT1C1L, C1orf122, C1orf159, C1orf174, C1orf21, C1orf35, C1orf53, C1orf56, C1orf74, C1QBP, C1QL2, C1QL3,
C1QL4, C1QTNF6, C2, C21orf58, C21orf91, C22orf23, C22orf39, C22orf46P, C2CD4A, C2CD4C, C2CD5, C2orf15, C2orf68, C2orf69, C2orf72, C2orf76, C2orf81, C2orf92, C3orf52, C3orf70, C3orf80, C4orf36, C5orf24, C5orf52, C6orf120,
C6orf136, C6orf141, C6orf47, C6orf52, C7orf25, C7orf57, C8G, C8orf33, C8orf34, C8orf58, C8orf76, C8orf82, C8orf88, C9orf40, C9orf43, C9orf78, C9orf85, CA12, CA2, CAB39, CAB39L, CABIN1, CABLES1, CABLES2, CABP7,
CACFD1, CACHD1, CACNA1B, CACNA1C, CACNA1E, CACNA1G, CACNA1H, CACNA2D2, CACNA2D3, CACNB2, CACNB3, CACNB4, CACNG2, CACNG4, CACTIN, CACUL1, CACYBP, CAD, CADM1, CADPS2, CALB1, CALB2, CALM1, CALM2, CALM3,
CALR, CALU, CAMK1, CAMK2D, CAMK2G, CAMK2N1, CAMK2N2, CAMK4, CAMKK1, CAMKK2, CAMKMT, CAMLG, CAMSAP1, CAMSAP2, CAMSAP3, CAMTA1, CAMTA2, CAND1, CAND2, CANT1, CANX, CAP1, CAPG, CAPN1, CAPN12,
CAPN14, CAPN15, CAPN5, CAPN7, CAPNS1, CAPRIN1, CAPRIN2, CAPZA1, CAPZA2, CAPZB, CARD10, CARD19, CARF, CARHSP1, CARINH, CARM1, CARMIL1, CARMIL2, CARMIL3, CARS1, CARS2, CASC3, CASK, CASKIN1, CASKIN2,
CASP3, CASP6, CASP7, CAST, CASTOR1, CASTOR3P, CASZ1, CATSPERD, CATSPERE, CATSPERG, CAV1, CBARP, CBFA2T2, CBFA2T3, CBFB, CBL, CBLL1, CBLN1, CBLN3, CBR1, CBX1, CBX2, CBX3, CBX4, CBX6,
CBX7, CBX8, CC2D1A, CC2D1B, CC2D2B, CCAR1, CCAR2, CCDC102B, CCDC106, CCDC107, CCDC110, CCDC112, CCDC117, CCDC12, CCDC124, CCDC125, CCDC126, CCDC127, CCDC134, CCDC136, CCDC138, CCDC157, CCDC160, CCDC170, CCDC171,
CCDC178, CCDC18, CCDC22, CCDC3, CCDC34, CCDC38, CCDC40, CCDC42, CCDC43, CCDC47, CCDC57, CCDC6, CCDC61, CCDC62, CCDC68, CCDC7, CCDC71, CCDC78, CCDC8, CCDC83, CCDC85C, CCDC88A, CCDC88C, CCDC9, CCDC90B,
CCDC91, CCDC92, CCDC97, CCHCR1, CCM2, CCN1, CCN3, CCNA1, CCNC, CCND1, CCND2, CCND3, CCNE1, CCNE2, CCNG2, CCNI, CCNI2, CCNJ, CCNJL, CCNL1, CCNL2, CCNO, CCNQ, CCNT2, CCNY,
CCNYL1, CCR10, CCSAP, CCSER1, CCSER2, CCT3, CCT5, CCT6A, CCT7, CCT8, CD151, CD164, CD24, CD276, CD2AP, CD320, CD47, CD55, CD58, CD63, CD83, CD8A, CD9, CD99, CD99L2,
CDAN1, CDC123, CDC14A, CDC14B, CDC16, CDC20B, CDC25A, CDC25B, CDC34, CDC37, CDC40, CDC42, CDC42BPA, CDC42BPB, CDC42BPG, CDC42EP1, CDC42EP2, CDC42EP3, CDC42EP4, CDC42SE1, CDC42SE2, CDC73, CDCA4, CDCA5, CDCA7,
CDCA7L, CDCA8, CDH22, CDH23, CDH24, CDH4, CDH7, CDHR2, CDHR3, CDIPT, CDK11A, CDK13, CDK14, CDK16, CDK17, CDK18, CDK19, CDK20, CDK2AP1, CDK2AP2, CDK5, CDK5R1, CDK5RAP3, CDK6, CDK8,
CDK9, CDKL1, CDKL3, CDKL5, CDKN1A, CDKN1B, CDKN1C, CDKN2A, CDKN2AIP, CDKN2C, CDKN2D, CDKN3, CDNF, CDO1, CDON, CDPF1, CDR2, CDR2L, CDS1, CDS2, CDT1, CDV3, CDYL, CDYL2, CEBPA,
CEBPB, CEBPD, CEBPG, CECR2, CELF1, CELF2, CELF4, CELF5, CELF6, CELSR1, CELSR2, CELSR3, CEMIP, CEMIP2, CEMP1, CENPA, CENPB, CENPBD1P, CENPL, CENPM, CENPP, CENPS, CENPS-CORT, CENPT, CENPU,
CENPV, CENPX, CEP104, CEP112, CEP131, CEP135, CEP164, CEP170, CEP19, CEP192, CEP295, CEP350, CEP43, CEP55, CEP57, CEP57L1, CEP63, CEP76, CEP78, CEP83, CEP85, CEP89, CEP95, CEPT1, CERK,
CERKL, CERS2, CERS4, CERS6, CES2, CFAP119, CFAP184, CFAP20, CFAP206, CFAP20DC, CFAP210, CFAP276, CFAP410, CFAP418, CFAP43, CFAP54, CFAP61, CFAP77, CFAP96, CFAP97, CFAP99, CFL1, CFL2, CFLAR, CGN,
CGNL1, CGREF1, CH25H, CHAC2, CHAF1A, CHAF1B, CHAMP1, CHCHD1, CHCHD3, CHCHD4, CHCHD7, CHCT1, CHD1, CHD1L, CHD2, CHD4, CHD5, CHD6, CHD7, CHD9, CHDH, CHEK1, CHERP, CHFR, CHIC2,
CHKA, CHLSN, CHML, CHMP1A, CHMP2A, CHMP3, CHMP4B, CHMP5, CHMP6, CHN1, CHN2, CHPF2, CHPT1, CHRAC1, CHRDL2, CHRM1, CHRM3, CHRNA3, CHRNA4, CHRNA7, CHRNB4, CHST1, CHST10, CHST11, CHST12,
CHST13, CHST14, CHST15, CHST8, CHST9, CHSY1, CHTF18, CHTF8, CHUK, CIAO1, CIAO2B, CIAO3, CIAPIN1, CIB1, CIB2, CIBAR1, CIC, CILK1, CIMIP2C, CIMIP6, CIPC, CIRBP, CIRSR, CISD1, CISD2,
CISD3, CISH, CIT, CITED1, CITED2, CIZ1, CKAP2, CKAP2L, CKAP4, CKAP5, CKB, CKS1B, CLASP1, CLASP2, CLASRP, CLBA1, CLCC1, CLCN2, CLCN3, CLCN5, CLCN6, CLCN7, CLDN1, CLDN16, CLDND1,
CLGN, CLIC1, CLIC4, CLIP1, CLIP2, CLIP4, CLK1, CLK2, CLK3, CLK4, CLMB, CLMN, CLN5, CLN6, CLN8, CLOCK, CLP1, CLPP, CLPSL2, CLPTM1L, CLPX, CLSTN1, CLSTN2, CLTB, CLTC,
CLTCL1, CLU, CLUH, CMBL, CMC1, CMIP, CMPK1, CMPK2, CMTM3, CMTM4, CMTM7, CNBD2, CNBP, CNGA1, CNGA4, CNIH1, CNIH2, CNIH3, CNIH4, CNKSR2, CNKSR3, CNN2, CNN3, CNNM2, CNNM3,
CNNM4, CNOT1, CNOT11, CNOT12, CNOT2, CNOT6, CNOT6L, CNOT7, CNOT8, CNOT9, CNP, CNPPD1, CNPY2, CNR1, CNRIP1, CNTD1, CNTFR, CNTLN, CNTN4, CNTNAP1, CNTNAP2, CNTNAP3, CNTNAP5, CNTRL, CNTROB,
COA1, COA3, COA4, COA5, COA7, COA8, COBL, COBLL1, COCH, COG1, COG2, COG5, COG8, COIL, COL12A1, COL14A1, COL19A1, COL1A1, COL23A1, COL25A1, COL26A1, COL4A1, COL4A2, COL4A3, COL4A4,
COL5A1, COL6A2, COLGALT1, COMMD3, COMMD3-BMI1, COMMD5, COMMD6, COMMD7, COMTD1, COP1, COPRS, COPS3, COPS6, COPS8, COPS9, COQ10A, COQ10B, COQ2, COQ4, COQ8A, COQ8B, COQ9, CORO1C, CORO2A, CORO2B,
CORO7, CORO7-PAM16, COTL1, COX15, COX20, COX4I1, COX5A, COX6B2, COX6C, COXFA4, COXFA4L2, CPAP, CPD, CPE, CPEB1, CPEB2, CPEB3, CPED1, CPLANE1, CPLANE2, CPLX1, CPLX2, CPM, CPNE2, CPNE5,
CPNE8, CPOX, CPSF1, CPSF2, CPSF3, CPSF4, CPSF6, CPSF7, CPT1A, CPT2, CPTP, CPVL, CR2, CRACD, CRACDL, CRACR2A, CRACR2B, CRAMP1, CRAT, CRBN, CRCP, CREB3, CREB3L2, CREB3L4, CREB5,
CREBBP, CREBL2, CREBRF, CREBZF, CREG2, CRELD1, CRELD2, CREM, CRHR1, CRHR2, CRIM1, CRIP2, CRIPAK, CRISPLD1, CRISPLD2, CRK, CRKL, CRLF1, CRLF3, CRLS1, CRNKL1, CROT, CRTAP, CRTC1, CRTC2,
CRTC3, CRY1, CRYBG1, CRYBG2, CRYBG3, CRYL1, CRYM, CRYZL1, CS, CSAD, CSDE1, CSF1, CSGALNACT2, CSK, CSNK1A1, CSNK1E, CSNK1G2, CSNK2B, CSPG4, CSPG5, CSRNP1, CSRNP2, CSRP2, CST3, CSTB,
CSTF1, CT62, CTBP1, CTBP2, CTBS, CTC1, CTDP1, CTDSP1, CTDSP2, CTDSPL, CTDSPL2, CTIF, CTNNA1, CTNNA2, CTNNB1, CTNNBIP1, CTNNBL1, CTNND2, CTNS, CTPS2, CTSC, CTSD, CTSH, CTSV, CTTN,
CTTNBP2, CTU1, CTU2, CTXND1, CUL1, CUL2, CUL4A, CUL4B, CUL5, CUL9, CUTA, CUTC, CUX1, CUX2, CWF19L1, CXADR, CXCL16, CXCL2, CXCR4, CXXC5, CYB561, CYB561D1, CYB5A, CYB5D1, CYB5D2,
CYBC1, CYBRD1, CYC1, CYCS, CYFIP1, CYFIP2, CYP1A1, CYP1B1, CYP20A1, CYP24A1, CYP26B1, CYP27C1, CYP39A1, CYP46A1, CYP4F22, CYP4V2, CYP51A1, CYREN, CYRIB, CYSTM1, CYTH1, CYTH3, CZIB, D2HGDH, DAAM2,
DAB1, DAB2IP, DACT1, DAG1, DAGLB, DALRD3, DAP, DAP3, DAPK1, DAPK2, DARS1, DAZAP1, DBF4, DBI, DBN1, DBNDD1, DBNDD2, DBP, DCAF1, DCAF11, DCAF12, DCAF13, DCAF17, DCAF5, DCAF6,
DCAF8, DCAKD, DCBLD1, DCBLD2, DCDC2, DCK, DCLK1, DCLK2, DCLK3, DCLRE1A, DCLRE1B, DCTD, DCTN5, DCTPP1, DCUN1D1, DCUN1D3, DCUN1D4, DCXR, DDAH1, DDHD1, DDHD2, DDI2, DDIT3, DDN, DDOST,
DDR1, DDX1, DDX10, DDX11, DDX18, DDX21, DDX23, DDX24, DDX31, DDX39A, DDX39B, DDX3X, DDX41, DDX42, DDX5, DDX50, DDX51, DDX54, DDX55, DDX56, DDX59, DDX6, DEAF1, DECR2, DEF8,
DEGS1, DEGS2, DEK, DELE1, DENND11, DENND1A, DENND1B, DENND2A, DENND2B, DENND3, DENND4A, DENND4B, DENND4C, DENND5A, DENND6B, DEPDC1, DEPDC1B, DEPDC5, DEPDC7, DEPTOR, DERA, DERL2, DERL3, DERPC, DESI2,
DET1, DEXI, DFFB, DGAT1, DGCR2, DGCR6L, DGCR8, DGKA, DGKD, DGKE, DGKG, DGKH, DGKK, DGKQ, DGKZ, DGLUCY, DHCR24, DHCR7, DHDDS, DHFR, DHPS, DHRS1, DHRS12, DHRS13, DHRS3,
DHRS7, DHRSX, DHX15, DHX30, DHX32, DHX35, DHX40, DHX8, DHX9, DIABLO, DIAPH1, DICER1, DIDO1, DIO3, DIP2C, DIPK1A, DIPK1B, DIPK2A, DIRAS2, DIS3L, DIS3L2, DISC1, DISP2, DISP3, DIXDC1,
DKC1, DKKL1, DLAT, DLC1, DLD, DLEU1, DLG1, DLG3, DLG4, DLG5, DLGAP1, DLGAP2, DLGAP3, DLGAP4, DLL1, DLL4, DLX1, DLX4, DLX6, DMAC2L, DMGDH, DMRT3, DMRTA2, DMTF1, DMTN,
DMXL1, DMXL2, DNA2, DNAAF1, DNAAF5, DNAAF8, DNAAF9, DNAH14, DNAI1, DNAJA1, DNAJA2, DNAJA3, DNAJB1, DNAJB11, DNAJB12, DNAJB14, DNAJB2, DNAJB4, DNAJC1, DNAJC10, DNAJC11, DNAJC13, DNAJC14, DNAJC18, DNAJC21,
DNAJC22, DNAJC27, DNAJC3, DNAJC5, DNAJC6, DNAJC9, DNASE1, DNLZ, DNM1, DNM1L, DNM2, DNMBP, DNMT1, DNMT3A, DNMT3B, DNPEP, DNTTIP1, DNTTIP2, DOC2A, DOCK1, DOCK10, DOCK3, DOCK4, DOCK5, DOCK7,
DOCK8, DOCK9, DOK1, DOK4, DOLK, DOLPP1, DONSON, DOP1A, DOT1L, DPF1, DPF2, DPF3, DPH3, DPH6, DPH7, DPP3, DPP4, DPP8, DPY19L1, DPY19L2, DPY19L3, DPY19L4, DPY30, DPYD, DPYSL2,
DPYSL3, DPYSL4, DPYSL5, DR1, DRAM1, DRAM2, DRAP1, DRAXIN, DRC4, DRC5, DRC8, DRD1, DRG1, DRG2, DSC2, DSC3, DSCAML1, DSCC1, DSE, DSG2, DSN1, DST, DSTN, DSTYK, DTNA,
DTNB, DTNBP1, DTWD1, DTWD2, DTX3L, DTX4, DTYMK, DUS1L, DUS2, DUS4L, DUSP1, DUSP10, DUSP14, DUSP16, DUSP18, DUSP22, DUSP26, DUSP28, DUSP3, DUSP4, DUSP5, DUSP6, DUSP7, DUSP8, DUT,
DVL1, DVL2, DVL3, DXO, DYM, DYNC1H1, DYNC1I1, DYNC1LI1, DYNC1LI2, DYNC2H1, DYNC2I1, DYNC2I2, DYNLL1, DYNLL2, DYNLRB2, DYNLT1, DYNLT2, DYNLT2B, DYRK1A, DYRK3, DZIP1, E2F1, E2F3, E2F6, E2F7,
E2F8, E4F1, EBAG9, EBF1, EBF2, EBF3, EBF4, EBP, EBPL, ECE1, ECEL1, ECH1, ECHDC1, ECHDC2, ECI1, ECI2, ECPAS, ECSIT, EDEM1, EDEM3, EDF1, EDIL3, EEA1, EED, EEF1A1,
EEF1A2, EEF1AKMT1, EEF1AKMT2, EEF1AKMT3, EEF1D, EEF2K, EEFSEC, EEIG1, EEIG2, EEPD1, EFCAB13, EFCAB6, EFCAB7, EFCC1, EFEMP1, EFHB, EFHC1, EFHD1, EFHD2, EFL1, EFNA1, EFNA2, EFNA3, EFNA4, EFNA5,
EFNB2, EFR3B, EGFL7, EGFR, EGLN1, EGLN2, EGR1, EGR2, EGR4, EHD1, EHD4, EHMT1, EHMT2, EI24, EID1, EID2B, EIF1AD, EIF1B, EIF2A, EIF2AK1, EIF2AK2, EIF2AK4, EIF2B1, EIF2B2, EIF2B3,
EIF2B4, EIF2D, EIF2S1, EIF2S2, EIF2S3, EIF3A, EIF3B, EIF3D, EIF3H, EIF3J, EIF3K, EIF4A1, EIF4A2, EIF4A3, EIF4B, EIF4E, EIF4E1B, EIF4E2, EIF4EBP2, EIF4ENIF1, EIF4G1, EIF4G2, EIF4H, EIF5, EIF5A,
EIF5A2, EIF5B, EIF6, ELAC1, ELAC2, ELAPOR1, ELAPOR2, ELAVL1, ELAVL2, ELAVL3, ELF1, ELF2, ELFN2, ELK3, ELMO1, ELMOD1, ELMOD2, ELOA, ELOB, ELOC, ELOVL2, ELOVL4, ELOVL6, ELOVL7, ELP1,
ELP2, ELP6, EMC1, EMC3, EMC4, EMC6, EMC8, EMD, EME2, EMG1, EMID1, EMILIN2, EMILIN3, EML1, EML3, EML4, EML5, EML6, EMP2, EN2, ENAH, ENC1, ENDOD1, ENDOV, ENGASE,
ENHO, ENKD1, ENKUR, ENO1, ENO2, ENO3, ENOPH1, ENOSF1, ENOX1, ENPP1, ENPP4, ENPP5, ENTPD2, ENTPD4, ENTPD5, ENTPD7, ENTR1, ENTREP2, EOGT, EOLA1, EOMES, EP300, EP400, EP400P1, EPAS1,
EPB41, EPB41L1, EPB41L2, EPB41L3, EPB41L4A, EPB41L4B, EPC1, EPCAM, EPDR1, EPHA10, EPHA2, EPHA3, EPHA4, EPHA5, EPHA8, EPHB1, EPHB2, EPHB3, EPHB4, EPHB6, EPHX1, EPHX2, EPHX4, EPM2A, EPN1,
EPN2, EPOR, EPPK1, EPRS1, EPS8, EPS8L1, EPSTI1, ERBB2, ERBB3, ERBB4, ERBIN, ERC1, ERC2, ERCC6L, EREG, ERF, ERFE, ERG, ERG28, ERI1, ERI2, ERI3, ERICH1, ERICH5, ERICH6,
ERLEC1, ERLIN1, ERLIN2, ERMARD, ERMP1, ERN1, ERO1A, ERP29, ERRFI1, ERVK3-1, ESAM, ESCO1, ESCO2, ESPL1, ESPN, ESR1, ESR2, ESRP2, ESRRB, ESS2, ESYT1, ESYT2, ETAA1, ETFA, ETFBKMT,
ETNK1, ETNK2, ETNPPL, ETS1, ETS2, ETV2, ETV3, ETV4, ETV5, ETV6, EVA1A, EVA1C, EVI5, EWSR1, EXD2, EXD3, EXO1, EXOC2, EXOC3, EXOC4, EXOC5, EXOC6, EXOC8, EXOSC3, EXOSC6,
EXOSC7, EXOSC8, EXOSC9, EXT1, EXT2, EXTL2, EXTL3, EYA2, EYA4, EZH1, EZH2, EZR, F12, F2R, F2RL1, F3, F8, FA2H, FAAH, FAAP100, FAAP20, FAAP24, FABP5, FADS1, FADS2,
FADS3, FAF1, FAIM, FAM107B, FAM110B, FAM110C, FAM111B, FAM114A1, FAM117B, FAM120A, FAM120AOS, FAM120B, FAM120C, FAM124A, FAM131A, FAM131B, FAM131C, FAM135A, FAM13A, FAM13C, FAM151B, FAM162A, FAM167A, FAM168A, FAM168B,
FAM169A, FAM171A1, FAM171A2, FAM171B, FAM174B, FAM174C, FAM177A1, FAM181B, FAM184A, FAM184B, FAM193A, FAM193B, FAM20A, FAM20C, FAM217B, FAM219A, FAM219B, FAM220A, FAM221A, FAM222A, FAM227B, FAM228B, FAM234A, FAM234B, FAM241B,
FAM24B, FAM3C, FAM43A, FAM47E, FAM50A, FAM53A, FAM76A, FAM76B, FAM78B, FAM81A, FAM91A1, FAN1, FANCA, FANCB, FANCC, FANCE, FANCI, FANK1, FAR1, FAR2, FARP1, FARP2, FAS, FASN, FASTK,
FASTKD3, FASTKD4, FAT1, FAT4, FAU, FAXC, FBF1, FBH1, FBL, FBLN1, FBLN5, FBLN7, FBN1, FBN2, FBN3, FBRS, FBXL13, FBXL14, FBXL15, FBXL16, FBXL17, FBXL18, FBXL2, FBXL20, FBXL3,
FBXL4, FBXL5, FBXL6, FBXL7, FBXL8, FBXO10, FBXO15, FBXO17, FBXO21, FBXO22, FBXO25, FBXO27, FBXO30, FBXO31, FBXO32, FBXO33, FBXO34, FBXO36, FBXO4, FBXO42, FBXO45, FBXO46, FBXO5, FBXO7, FBXO9,
FBXW2, FBXW5, FBXW7, FBXW8, FCHO2, FCHSD2, FCRLB, FDFT1, FDPS, FDX2, FECH, FEM1B, FEN1, FER, FERMT1, FERMT2, FEZ1, FEZF1, FFAR4, FGD1, FGD6, FGF11, FGF12, FGF13, FGF19,
FGF2, FGF20, FGF22, FGF5, FGF8, FGF9, FGFR1, FGFR1OP2, FGFR2, FGFR3, FGFR4, FGFRL1, FGGY, FHAD1, FHIP1A, FHIP1B, FHIP2A, FHL1, FHL2, FHL3, FHOD1, FHOD3, FIBCD1, FIBP, FICD,
FIGN, FIGNL1, FILIP1L, FIP1L1, FITM2, FIZ1, FKBP10, FKBP15, FKBP1A, FKBP1B, FKBP2, FKBP4, FKBP9, FKRP, FLCN, FLI1, FLII, FLNA, FLOT2, FLT1, FLT3, FLT4, FLVCR1, FLYWCH1, FLYWCH2,
FMC1, FMN2, FMNL1, FMNL3, FMO5, FMR1, FN3KRP, FNBP1L, FNBP4, FNDC1, FNDC3A, FNDC3B, FNDC4, FNDC5, FNIP1, FNIP2, FNTA, FNTB, FOS, FOSB, FOSL1, FOSL2, FOXA1, FOXA2, FOXA3,
FOXC1, FOXC2, FOXD1, FOXD3, FOXF1, FOXI3, FOXJ1, FOXJ2, FOXJ3, FOXK1, FOXK2, FOXM1, FOXN3, FOXN4, FOXO1, FOXO3, FOXO6, FOXP1, FOXP2, FOXP4, FOXQ1, FOXRED1, FOXRED2, FPGS, FRAS1,
FRAT1, FRAT2, FRG1, FRMD3, FRMD4B, FRMD5, FRMD8, FRMPD1, FRS3, FSCN1, FSD1, FSD1L, FST, FSTL1, FSTL3, FSTL4, FTCDNL1, FTH1, FTSJ1, FUBP1, FUCA1, FUCA2, FUNDC2, FURIN, FUS,
FUT4, FUT8, FUZ, FXN, FXR2, FXYD6, FYCO1, FYTTD1, FZD3, FZD4, FZD5, FZD6, FZD8, FZD9, FZR1, G0S2, G2E3, G3BP1, G3BP2, G6PC3, G6PD, GAA, GAB1, GAB2, GABARAP,
GABARAPL1, GABBR1, GABBR2, GABPB1, GABRB3, GABRD, GAD1, GAD2, GADD45B, GADD45G, GADL1, GAK, GALE, GALK1, GALNS, GALNT1, GALNT10, GALNT11, GALNT12, GALNT13, GALNT14, GALNT16, GALNT18, GALNT2, GALNT4,
GALR1, GALT, GAMT, GAN, GANAB, GAP43, GAPDH, GAREM1, GARRE1, GARS1, GART, GAS1, GAS2L1, GAS2L3, GAS7, GASK1A, GATA2, GATA4, GATA6, GATAD2A, GATAD2B, GATC, GATD1, GATM, GBA1,
GBX1, GBX2, GCAT, GCFC2, GCGR, GCH1, GCHFR, GCLC, GCLM, GCN1, GCNT1, GCSH, GDAP1, GDAP2, GDF10, GDI1, GDI2, GDNF, GDPD5, GDPGP1, GEMIN4, GEMIN5, GEMIN6, GEMIN7, GEMIN8,
GET1, GET4, GFER, GFI1, GFOD1, GFOD2, GFPT1, GFPT2, GFRA1, GFRA2, GFUS, GGA2, GGACT, GGCT, GGH, GGNBP2, GGPS1, GGT7, GHR, GID4, GID8, GINM1, GINS2, GIPC2, GIPR,
GIT1, GJA3, GJB2, GJC1, GJD2, GK, GK5, GKAP1, GLB1, GLB1L2, GLB1L3, GLCCI1, GLCE, GLDN, GLE1, GLI3, GLI4, GLIPR2, GLIS3, GLOD4, GLRB, GLRX2, GLRX5, GLS2, GLT8D1,
GLT8D2, GLTP, GLUD1, GLUL, GLYR1, GMCL1, GMDS, GMEB2, GMFG, GMIP, GMNC, GMNN, GMPPB, GMPR, GMPS, GNA11, GNA12, GNA13, GNAI1, GNAI2, GNAL, GNAO1, GNAQ, GNAS, GNAZ
